# tympanosclerosis

Organism: Rattus norvegicus
Source: Alliance of Genome Resources disease annotations
Evidence codes: IEA electronic annotation

The formation of dense connective tissue in the TYMPANIC MEMBRANE that does not necessarily cause or lead to loss of hearing.

Associated genes (3):
- Enpp1 (ectonucleotide pyrophosphatase/phosphodiesterase 1): implicated via orthology, IEA based on Enpp1 (Mmu)
- Tlr4 (toll-like receptor 4): implicated via orthology, IEA based on TLR4 (Hsa)
- Cat (catalase): marker via orthology, IEA based on CAT (Hsa)

Identifier: DOID:1214
Synonyms: intratympanic tympanosclerosis; myringoscleroses; myringosclerosis; tympanic calcification; tympanoscleroses
Parent terms: is a auditory system disease; is a tympanic membrane disease
